Organism: Dictyostelium discoideum
Source: Gene Ontology annotations
Aspect: biological process
Evidence codes: IEA electronic annotation

Genes annotated directly: involved in, IEA (5):
DDB_G0274523 DDB_G0282963 phg2 DDB_G0291486 DDB_G0290307

Further genes annotated to more specific terms (42):
- corB (WD-40 repeat-containing protein)
- ctnA (component of the counting factor complex)
- DDB_G0267776 (hypothetical protein)
- DDB_G0274833 (hypothetical protein)
- DDB_G0277257 (hypothetical protein)
- DDB_G0277747 (hypothetical protein)
- DDB_G0280247 (hypothetical protein)
- DDB_G0281111 (hypothetical protein)
- DDB_G0283567 (hypothetical protein)
- DDB_G0291948 (hypothetical protein)
- DDB_G0292036 (hypothetical protein)
- DDB_G0292056 (hypothetical protein)
- DDB_G0292160 (hypothetical protein)
- DDB_G0304683 (hypothetical protein)
- DG1105 (armadillo-like helical domain-containing protein)
- gbpC (DEP domain-containing protein)
- gefA (Ras guanine nucleotide exchange factor)
- gefB (Ras guanine nucleotide exchange factor)
- gefH (Ras guanine nucleotide exchange factor)
- gefM (Ras guanine nucleotide exchange factor)
- glkA (GSK family protein kinase)
- gpbA (G protein b)
- grlL (G-protein-coupled receptor family 3 protein 11)
- gskA (GSK family protein kinase)
- lst8 (WD40 repeat-containing protein)
- mapbpip (hypothetical protein)
- pdkA (PDK1 family protein kinase)
- pdkB (PDK1 family protein kinase)
- piaA (cytosolic regulator of adenylate cyclase)
- pikA (phosphatidylinositol-4,5-diphosphate 3-kinase)
- pikB (phosphatidylinositol-4,5-diphosphate 3-kinase)
- pyk3 (DPYK family protein kinase)
- racE (Rho GTPase)
- ragA (Ras-related GTP-binding protein)
- ragC (Ras-related GTP-binding protein)
- rapA (Ras GTPase)
- rasC (Ras GTPase)
- rasG (Ras GTPase)
- rheb (Ras GTPase)
- sec13 (WD40 repeat-containing protein)
- splB (protein kinase, TKL group)
- wdr24 (WD40 repeat-containing protein)

GO term: positive regulation of signal transduction
Any process that activates or increases the frequency, rate or extent of signal transduction.
Identifier: GO:0009967
Synonyms: up regulation of signal transduction; up-regulation of signal transduction; upregulation of signal transduction
Parent terms: is a regulation of signal transduction; is a positive regulation of cell communication; is a positive regulation of signaling; is a positive regulation of response to stimulus
Regulates: positively regulates signal transduction
Child terms with annotated genes: positive regulation of G protein-coupled receptor signaling pathway (1); positive regulation of intracellular signal transduction (39); positive regulation of receptor signaling pathway via STAT (3)
